# CALU

Organism: Homo sapiens
Source: miEAA, miRTarBase mature

microRNAs (65):
- hsa-miR-5093
- hsa-miR-4291
- hsa-miR-4490
- hsa-miR-34a-3p
- hsa-miR-98-5p
- hsa-miR-155-5p
- hsa-miR-8069
- hsa-miR-4289
- hsa-miR-107
- hsa-miR-1304-5p
- hsa-miR-1294
- hsa-miR-3978
- hsa-miR-1185-5p
- hsa-miR-124-3p
- hsa-let-7c-5p
- hsa-miR-497-5p
- hsa-miR-6810-5p
- hsa-miR-92b-5p
- hsa-miR-6838-5p
- hsa-miR-16-5p
- hsa-miR-6791-5p
- hsa-miR-4690-3p
- hsa-let-7g-5p
- hsa-miR-29b-3p
- hsa-miR-7850-5p
- hsa-miR-202-3p
- hsa-miR-4500
- hsa-miR-4308
- hsa-miR-424-5p
- hsa-miR-10a-3p
- hsa-let-7f-5p
- hsa-let-7i-5p
- hsa-let-7d-5p
- hsa-let-7b-5p
- hsa-miR-4661-3p
- hsa-miR-5685
- hsa-miR-8055
- hsa-miR-15a-5p
- hsa-miR-3144-5p
- hsa-miR-103a-3p
- hsa-miR-3679-5p
- hsa-miR-7-5p
- hsa-miR-203a-5p
- hsa-miR-122-5p
- hsa-miR-4316
- hsa-let-7a-5p
- hsa-miR-3619-5p
- hsa-miR-4292
- hsa-miR-375-3p
- hsa-miR-214-3p
- hsa-miR-365a-3p
- hsa-miR-132-3p
- hsa-miR-761
- hsa-miR-922
- hsa-miR-15b-5p
- hsa-miR-3605-5p
- hsa-miR-320a-3p
- hsa-miR-5003-3p
- hsa-miR-1537-5p
- hsa-miR-1193
- hsa-let-7e-5p
- hsa-miR-195-5p
- hsa-miR-4652-5p
- hsa-miR-4458
- hsa-miR-3191-3p
